GO term: protein methylesterase activity
Species: Candidozyma auris
Database: Gene Ontology annotations
Description: Catalysis of the reaction: protein amino acid methyl ester + H2O = protein amino acid + methanol.
Identifier: GO:0051723
Synonyms: protein carboxylic ester hydrolase activity
Parent terms: is a carboxylic ester hydrolase activity; is a catalytic activity, acting on a protein
Aspect: molecular function
Evidence codes: IEA electronic annotation

Genes annotated directly (1):
- B9J08_003865: enables, IEA
